Organism: Homo sapiens
Source: Enrichr library Rummagene signatures
Set type: gene sets mined from supplementary tables of open-access papers
Resource: https://rummagene.com/

Labelled down (14):
C1QC, FPR3, FPR2, FGG, C1QA, C1QB, FCGR3A, ITGB2, C5AR1, FCGR3B, C1S, ICAM1, ITGAL, C3

Set: PMC7772531-mmc1.xlsx-DOWN ACBRI371 CPT-Staphylococcus Aureus Infection
Study: PMC7772531
